GO term: tRNA 3'-terminal CCA addition
Species: Xenopus laevis
Database: Gene Ontology annotations
Description: Post-transcriptional addition of the terminal 3' CCA sequence to a tRNA which does not encode this sequence within the primary transcript. CCA addition proceeds by the sequential addition of CTP, CTP, and then ATP to the 3' end of the tRNA, yielding a diphosphate with each nucleotide addition.
Identifier: GO:0001680
Parent terms: is a tRNA 3'-end processing
Aspect: biological process
Evidence codes: IEA electronic annotation

Genes annotated directly (2):
- trnt1.L (tRNA nucleotidyl transferase, CCA-adding, 1 L homeolog): acts upstream of or within, IEA
- trnt1.S (tRNA nucleotidyl transferase, CCA-adding, 1 S homeolog): acts upstream of or within, IEA
